# spastic quadriplegic cerebral palsy 3

Organism: Xenopus laevis
Source: Alliance of Genome Resources disease annotations
Evidence codes: IEA electronic annotation

A spastic quadriplegic cerebral palsy that has material basis in homozygous mutation in the ADD3 gene on chromosome 10q24.

Associated genes (2):
- add3.L (adducin 3 L homeolog): implicated via orthology, IEA based on ADD3 (Hsa)
- add3.S (adducin 3 S homeolog): implicated via orthology, IEA based on ADD3 (Hsa)

Identifier: DOID:0081361
Synonyms: ADD3-RELATED CONDITION; CPSQ3
Parent terms: is a autosomal recessive disease; is a spastic quadriplegic cerebral palsy
